Organism: Homo sapiens
Source: Enrichr library DepMap WG CRISPR Screens Broad CellLines 2019
Set type: genes whose CRISPR knockout reduces the fitness of a cancer cell line
Resource: https://depmap.org/

Genes (410):
SLC2A1, RPIA, TVP23C, PSMD9, TPM4, TSC22D2, AMD1, PPCDC, ALG6, BET1, CD1D, COP1, UPF3A, H2BC21, ERP44, LIN54, MPZL1, RBM18, SLC16A5, DDRGK1, RXRA, PIGO, SMUG1, OVCA2, ATP6V0E1,
MT2A, NFYA, FSAF1, NSMCE4A, BRI3, ATP5F1A, ANKS6, RARRES2, ATIC, AHCYL1, WHAMM, FOXM1, GART, OTX1, SMG8, COG6, DPPA2, PAICS, NUP58, ATXN10, HAPLN2, GTF3C3, CENPP, LIN37, PABIR1,
ASPM, SAMD4A, MTHFD1, SLC25A1, TAF1A, PIGH, CBLN1, C8orf33, MED31, NCOA5, ARID3A, ADSS2, SUDS3, ILK, LIN52, BRD2, RAB4A, SLAMF9, ABT1, NXT1, BRAT1, GCLC, ATP6V0D1, CCDC6, GNB1,
CEP152, SGPP1, RITA1, RFC1, SAP130, OST4, CHLSN, H2AC11, C6orf15, SERF2, H4C12, WASHC3, H2BC15, CCDC137, THAP7, VPS4B, LMAN2, ZNF622, UMPS, KMT2A, RHOA, SREBF1, TRIT1, SYT15, ATP5PO,
CLPS, SNRPB2, ACLY, SLBP, KMT5A, RBM33, PRP4K, COX10, DPPA3, PCNX3, OSBP, FBXO42, PGPEP1, ACD, FRG1, STN1, CTAGE9, HNF1B, CDC25B, KMT2D, MOK, RAPH1, DPY30, TWF1, FECH,
MEN1, SNAP29, UBE2Q1, UAP1, HOXB6, NUP37, AAAS, DPH2, TRAPPC2L, IRS2, STT3B, RAB10, ZBTB12, ALDH18A1, CTU1, NSRP1, NAMPT, TMEM127, PFAS, STK40, IGSF3, GGNBP2, KRAS, HSPA13, NFATC2IP,
TFG, DPH1, DNMT1, REEP1, ELMO2, FOXL2, CYFIP1, MINDY2, TMEM208, GOLGA6L6, SLC4A5, DPM3, PRODH, ZNF638, GNG3, ALG12, DLST, DHX38, KRTAP9-4, TGFBRAP1, UFSP2, ZNF133, COG7, SCYL1, TMEM97,
UQCC2, MPI, WDR48, NCOA4, SEMA3F, CDCA3, TMEM64, BTBD3, AMFR, FOXO1, NAGLU, GTF2F1, WDR83, MTR, DHFR2, FPGS, BRPF1, PSAT1, TRAF2, CEP135, RANBP1, KHDC4, H3C1, ARHGEF7, DLD,
ATP5PB, DMRTA2, RSU1, RBM4, UBIAD1, SLC35G6, H2AC14, WDR86, FLII, KIF27, TNS3, PMM2, TRMT6, GATAD2A, EXOC2, BCCIP, DYRK1A, DPF2, CDC42SE1, SMARCA4, CHKA, MYCBP, IFNLR1, CYB5B, GOLGA8N,
KMT2B, NME2, CTC1, RFK, STRN3, EPC1, SMAD6, ROCK1, CERCAM, TRNAU1AP, WWTR1, DDN, CCP110, BAG2, SREK1, DTD2, SYT2, DCAF6, EPC2, TUBD1, TGIF1, NISCH, BRD8, MEX3A, PPHLN1,
MCRS1, EIF3J, ALG5, SMAGP, RAD1, DOLPP1, VPS4A, CPAMD8, WDR54, GPAA1, RREB1, MED27, RASGRP1, ABCG1, SYNCRIP, LCE1E, CAND1, AIFM3, C18orf32, TAF3, PRMT7, ADAT3, NEMF, GON4L, VPS16,
SDHAF1, SLC35A1, OR1E2, SHOC2, SET, UGP2, GCSH, MPP3, GTF2I, FIBP, ECT2L, HAX1, PPIAL4D, SPG21, ITPK1, MSRB1, TAF4, TREML2, OBP2A, ZNF24, VCPIP1, PDCL, CLK2, RBSN, CSDE1,
TYMS, DHX29, VPS72, ALG8, GFPT1, USE1, SP2, MBTD1, ZFP36L1, H2BC18, PNISR, HOXD13, ANKRD11, SPDYE1, SOCS3, WDR88, LST1, CENPU, PHKG1, PGM3, C19orf25, CMIP, IPO5, CAD, AMBRA1,
ESCO2, CLCC1, CSH2, HNRNPA0, ZFR, GTF2H2, TM7SF2, MIDN, CYTH4, TBP, SLC39A10, TIGD1, MGAT1, VDAC1, CEP68, DLG5, OGDH, GGT1, DNM1, ITGAV, CMAS, VCL, GDI2, BBLN, ODR4,
BRIP1, HNRNPUL2, STT3A, TMT1A, CD2BP2, LIMS1, VPS45, ACSL3, BRAP, TEAD1, MMACHC, OR10C1, ASH2L, CTBP2, ITGB3, EEF1E1, ABHD17A, CPAP, RHEB, KLHDC8A, SPRING1, AIP, UXS1, RAB18, SLC3A2,
CS, XPOT, GNPNAT1, VAC14, LSM10, GLRX3, SERINC4, PEX1, LIAS, DROSHA, RNF103, ARMC6, CCDC78, DPPA5, UBQLN1, HSPA1A, PTDSS1, H2BC3, IMPDH1, MED24, NUP50, RRAGA, DET1, MIEN1, VPS8,
ZNF658, CEP97, OVOL2, YJEFN3, KDSR, ITGB5, DDX19B, PFDN4, TMEM240, H2AC18

Gene set: OVCAR-5
